Disease: intellectual developmental disorder, autosomal recessive 61
Species: Homo sapiens
Database: GenCC gene-disease validity submissions
Identifier: MONDO:0030915

Genes (1):
- RUSC2 (RUN and SH3 domain containing 2): limited (autosomal recessive, Illumina) PMID:27612186; strong (autosomal recessive, Labcorp Genetics (formerly Invitae)) PMID:27612186; moderate (autosomal recessive, PanelApp Australia) PMID:27612186; moderate (autosomal recessive, ClinGen) PMID:27612186 PMID:30262884
